Organism: Homo sapiens
Source: Enrichr library Reactome 2022
Set type: genes taking part in a curated pathway
Resource: https://reactome.org/download-data

Genes (14):
FGF1 FGF13 FGF16 FGF17 FGF18 FGF19 FGF20 FGF23 FGF4 FGF6 FGF8 FGF9 FGFR4 KLB

Gene set: FGFR4 Ligand Binding And Activation R-HSA-190322
